GO term: cellular response to follicle-stimulating hormone stimulus
Species: Macaca mulatta
Database: Gene Ontology annotations
Description: Any process that results in a change in state or activity of a cell (in terms of movement, secretion, enzyme production, gene expression, etc.) as a result of a follicle-stimulating hormone stimulus.
Identifier: GO:0071372
Synonyms: cellular response to follicle stimulating hormone stimulus; cellular response to FSH stimulus
Parent terms: is a response to follicle-stimulating hormone; is a cellular response to gonadotropin stimulus
Aspect: biological process
Evidence codes: IEA electronic annotation

Genes annotated directly: involved in, IEA (4):
- EDNRA (endothelin receptor type A)
- EDN1 (endothelin 1)
- NOTCH1 (notch receptor 1)
- FSHR (follicle stimulating hormone receptor)
